Phenotype: Severe Epstein Barr virus infection
Species: Homo sapiens
Database: Human Phenotype Ontology gene annotations
Description: An unusually severe Epstein Barr virus (EBV) infection.
Identifier: HP:0031693
Synonyms: Fulminant infectious mononucleosis; Severe EBV infection
Parent terms: is a Severe viral infection; is a Unusual EBV infection

Genes with this phenotype in their diseases (4):
- DNASE2 (deoxyribonuclease 2, lysosomal): autoinflammatory-pancytopenia syndrome due to DNASE2 deficiency (OMIM:619858, 1/1)
- IKZF2 (IKAROS family zinc finger 2): immunodysregulation with variable immunodeficiency and autoimmunity (OMIM:621233, 1/1)
- SH2D1A (SH2 domain containing 1A): X-linked lymphoproliferative disease due to SH2D1A deficiency (OMIM:308240, 16/110)
- XIAP (X-linked inhibitor of apoptosis): X-linked lymphoproliferative disease due to XIAP deficiency (ORPHA:538934, occasional); X-linked lymphoproliferative disease due to SH2D1A deficiency (OMIM:308240, 16/110)
